Organism: Aspergillus nidulans FGSC A4
Source: Gene Ontology annotations
Aspect: biological process
Evidence codes: IEA electronic annotation

Genes annotated directly (1):
- AN7540: involved in, IEA

GO term: cap-dependent translational initiation
The process where the cap structure, composed of a 7- methylguanosine (m7G) group and associated cap-binding proteins, located at the 5' end of an mRNA molecule, which serves as a molecular tag that marks the spot where the 40S ribosomal subunit, is recruited and will then scan in a 5' to 3' direction until an AUG codon is encountered in an appropriate sequence context to initiate mRNA translation.
Identifier: GO:0002191
Parent terms: is a cytoplasmic translational initiation
